Transcription factor: Bach1 (BTB and CNC homology 1, basic leucine zipper transcription factor 1)
Species: Mus musculus
Database: DoRothEA
Confidence scale: A (highest, curated) to E (lowest, predicted from motifs or co-expression)

Confidence B, negative mode of regulation (1):
Hmox1

Confidence B, positive mode of regulation (29):
- Mapt (microtubule-associated protein tau)
- Aldoa (aldolase A, fructose-bisphosphate)
- Tnfaip2 (tumor necrosis factor, alpha-induced protein 2)
- Psap (prosaposin)
- Ifrd1 (interferon-related developmental regulator 1)
- Asap1 (ArfGAP with SH3 domain, ankyrin repeat and PH domain1)
- Ssc4d (scavenger receptor cysteine rich family, 4 domains)
- Nqo2 (N-ribosyldihydronicotinamide quinone reductase 2)
- Slc7a11 (solute carrier family 7 (cationic amino acid transporter, y+ system), member 11)
- Dph6 (diphthamine biosynthesis 6)
- Phlda2 (pleckstrin homology like domain, family A, member 2)
- Me1 (malic enzyme 1, NADP(+)-dependent, cytosolic)
- Slc48a1 (solute carrier family 48 (heme transporter), member 1)
- Aldoart2 (aldolase 1 A, retrogene 2)
- Msantd3 (Myb/SANT-like DNA-binding domain containing 3)
- Cdk6 (cyclin dependent kinase 6)
- Slx4ip (SLX4 interacting protein)
- Trim56 (tripartite motif-containing 56)
- Gclc (glutamate-cysteine ligase, catalytic subunit)
- Clip4 (CAP-GLY domain containing linker protein family, member 4)
- Kctd20 (potassium channel tetramerisation domain containing 20)
- Mafg (Maf bZIP transcription factor G)
- Pik3cd (phosphatidylinositol-4,5-bisphosphate 3-kinase catalytic subunit delta)
- Smarca4 (SWI/SNF related, matrix associated, actin dependent regulator of chromatin, subfamily a, member 4)
- Bicdl1 (BICD family like cargo adaptor 1)
- Lbr (lamin B receptor)
- Synj2 (synaptojanin 2)
- Sqstm1 (sequestosome 1)
- Aldoart1 (aldolase 1 A, retrogene 1)
